Organism: Mus musculus (genes given as human orthologs)
Source: Harmonizome dataset MPO Gene-Phenotype Associations
Set type: phenotype
Association: gene-phenotype associations from phenotyping studies of knockout mice
Measurement: association by various assays depending on phenotype

Genes (125):
ABCD1, ABL1, ACT, ADAM17, AFF1, AGAP1, AGL, AGPS, ALDH3A2, AP3B1, ARHGEF4, ARVCF, ATRAID, BCAR3, BFSP1, BFSP2, BIN3, BMAL1, BMP4, BRAF, BRD4, BUB1B, CASP3, CASR, CCN3,
CDC14B, CDH23, CDKN1C, CDKN2A, COL4A1, COL4A2, CPOX, CRYAA, CRYAB, CRYBA1, CRYBA2, CRYBB2, CRYGA, CRYGB, CRYGC, CRYGD, CRYGS, CTNNB1, DCTN5, DMD, DNASE2B, DOCK5, DSG1, DSTN, EDAR,
EGFR, EHD1, EPHA2, FABP3, FGF10, FGF9, FHL1, FOXC1, FOXC2, FOXE3, GGT1, GJA1, GJA8, GJE1, GMNN, GNPAT, GPR161, GPX1, GRIP1, HIP1, HS2ST1, HSD17B4, HSF4, LGR4, LIM2,
MAF, MAPT, MBNL1, MCPH1, MIP, MITF, MYH9, MYO10, NAT1, NCOA6, NDRG1, NDUFS4, NHS, NKIRAS2, NR1D2, NRCAM, NSDHL, NSUN2, NUBP1, OAT, PATL2, PAX6, PCBD1, PEX7, PIK3C3,
PITX2, RARB, RB1, RETREG3, RGN, RPL24, SELENOF, SETMAR, SIRT1, SIX5, SLC20A2, SLC30A4, SORD, SPARC, SPNS2, SREBF2, TBC1D20, TCF7, TDRD7, TGFA, TMC1, TRIM45, USP42, ZIC3, ZNF182

Gene list: cataracts
Link: http://www.informatics.jax.org/searches/Phat.cgi?id=MP:0001304
